# muscle cell of metathoracic dorsal oblique muscle 4

Organism: Drosophila melanogaster
Source: Alliance of Genome Resources curated wild-type expression

Any muscle cell (FBbt:00005074) that is part of some metathoracic dorsal oblique muscle 4 (FBbt:00058397).

Genes expressed here (3):
- Kr (Kruppel): (embryonic stage 11, immunohistochemistry) PMID:22200594
- nau (nautilus): (embryonic stage 11, immunohistochemistry) PMID:22200594
- kn (knot): (embryonic stage 11, in situ reporter) PMID:22200594; (embryonic stage 13, immunohistochemistry) PMID:10068642; 1 more

Identifier: FBbt:00000566
Synonyms: muscle cell of metathoracic pleural external oblique muscle 2; T3 DO4 cell; T3 peo2 cell
Parent terms: is a metathoracic dorsal oblique muscle cell; is a muscle cell of dorsal oblique muscle 4; part of metathoracic dorsal oblique muscle 4
